Organism: Homo sapiens
Source: ChEA3 tissue library, innate immunity
Content: genes co-expressed with the factor in samples of this tissue

Co-expressed genes (300):
TMEM150B, PANK2, RRAS, VSIG10L, PCBD1, COQ8B, RCE1, XXBAC-BPG181M17.5, TMEM35B, THAP7, SCAMP3, INTS15, EMC7, C5orf15, RTN2, AC018755.18, HCG4P5, AIF1, FAM174C, CWC15, IFI27L1, SIGLEC7, C19orf25, EDEM2, TOR1A,
VAMP3, RAB8A, SNAPC5, UQCR10, ZBTB49, SHLD3, SRD5A3, HMGN2P4, SMIM7, PSMG2, SMUG1, CLYBL, ALG1, UBE2L5, MAIP1, CCDC107, ZHX1-C8orf76, ECHS1, ABHD16A, RP11-1021N1.1, LRRC47, AC104532.2, SLC35B1, SUMF2, BSG,
BOLA2B, POLE4, SDR39U1, VPS33B, G6PC3, ING2, MED31, PPP2R1B, DRG2, EIF1AY, DPH3, RNASEL, NCBP2AS2, P2RX4, UBA3, STRA13, NAXE, MAP10, WDFY1, CTSO, SLC35E4, SPATA20, MED8, ABHD13, CREG1,
HCFC1R1, SCIMP, TMA16, IDNK, ARFRP1, ARV1, RNF121, LRPAP1, INHCAP, TNNI2, FDX2, ERG28, STBD1, SIGLEC17P, TATDN1, MARK2, DHRSX, ALDH4A1, HINT2, LAIR1, ANKRD39, PPIB, NTNG1, NUDT8, SDF2,
ATG4C, MAN2B2, QPCT, AMDHD1, BOLA2, EPM2A, HAGH, PIGBOS1, PREB, HEATR3, SUGT1P3, HGH1, CDIP1, THAP4, SETD9, GLYCTK, GPR108, MTCO1P15, ISCU, TMED4, RPS19BP1, ZMYND12, PMS2P4, ABHD14A-ACY1, CCDC106,
CDK2AP2, ATP6V1E1, SIGLEC11, AGTRAP, TXNDC9, STX16, NSUN4, IL31RA, CSTF1, POLD4, LHPP, PPP2R3C, ZNF343, GTF2H1, C2orf69, DPCD, TMEM14B, FKBP7, MRPL32, ZNF708, C9orf85, PPP1CA, UBXN8, LY6E, CHIC2,
MRPL40, POMC, TIMM10B, CD48, PDK3, IL4I1, CIMAP1B, TYROBP, KDSR, MYL5, TPCN2, SIPA1, MCUB, R3HCC1L, FDX1, UTP3, MED29, TMEM42, HSD17B1, IGHMBP2, NPAT, CD58, CYB5R1, SERGEF, LRMDA,
OSCAR, AAMP, HPSE, ZNF43, SECTM1, IGKV1-12, PDCD2L, TMSB4XP4, IGKV3D-15, IGFBP6, COMMD2, PGA3, IVNS1ABP, ABCC6P1, MPC1, IER3IP1, DEPDC7, TRAPPC5, AP1S1, RP11-613M10.9, SLC66A3, CRIPT, ACTR1B, SMIM29, GNG10,
EGLN1P1, CDA, LSM4, MS4A4A, DUSP28, ANOS2P, MED18, TSLIG2, UNC50, GBP5, RP11-20I23.3, MMGT1, IMP3, LRRC37A5P, GBP1P1, PNPLA3, ATG13, DEMA1, YKT6, RNF181, KCNN4, RBM42, TMEM120A, C15orf61, AC027612.6,
CNNM3, TAPBPL, GSTT1, XXBAC-BPG248L24.12, LAMTOR1, HYAL2, TBC1D10A, GOPC, AC007325.4, MESD, PIP4P2, PMVK, ZNF713, MOK, BAP1, ALDH1B1, CTSA, PCGF1, MTND2P29, ZNF35, TREX1, PIGF, AC007192.4, ADK, TXNDC12,
PIP5KL1, ADCK5, TKFC, PLEKHA3, IGKV1-33, SPACA6, GLB1, HCG4B, IDUA, BCKDHA, RP11-275F13.3, CALHM6, RPP14, ANGEL1, CXorf38, POLR2H, PEMT, IGKV1-27, ZNRF2, YPEL3, SH3RF2, NOP16, BPGM, RABAC1, KCNMB1,
HCCS, RAB6C-AS1, RILP, ZMYND10, MALSU1, TNFSF12, TOMM6, GAPDHP70, PSMD13, HLA-C, DZANK1, LPCAT4, NDUFC1, JAK2, PGS1, CCDC7, HSPA14, CTSV, AC000367.1, MRGPRF, DPP3, TMEM59, TMEM126A, CYB5R4, SYF2

Transcription factor: ASCL2 (achaete-scute family bHLH transcription factor 2)
